GO term: intracellularly calcium-gated chloride channel activity
Species: Canis lupus familiaris
Database: Gene Ontology annotations
Description: Enables the transmembrane transfer of chloride by a channel that opens in response to stimulus by a calcium ion or ions. Transport by a channel involves catalysis of facilitated diffusion of a solute (by an energy-independent process) involving passage through a transmembrane aqueous pore or channel, without evidence for a carrier-mediated mechanism.
Identifier: GO:0005229
Synonyms: intracellular calcium activated chloride channel activity
Parent terms: is a chloride channel activity; is a ligand-gated monoatomic anion channel activity; is a intracellularly calcium-gated channel activity
Aspect: molecular function
Evidence codes: IBA biological aspect of ancestor; IEA electronic annotation; IMP mutant phenotype

Genes annotated directly (4):
- ANO2 (anoctamin 2): enables, IBA; IEA
- CLNS1A (chloride nucleotide-sensitive channel 1A): enables, IMP PMID:15905169
- TTYH2 (tweety family member 2): enables, IBA; IEA
- TTYH3 (tweety family member 3): enables, IBA; IEA

Genes annotated directly: enables, IEA (6):
ANO1, ANO4, ANO9, BEST3, BEST4, TTYH1

Genes annotated directly: enables, IEA; IBA (4):
A0A8I3PIM9, CLCA1, CLCA2, CLCA4
